# NONHSAG008624

Organism: Homo sapiens
Source: miEAA, NPInter mature

microRNAs (3):
hsa-miR-218-1-3p hsa-miR-491-3p hsa-miR-613
